Organism: Homo sapiens
Source: Rat Genome Database disease ontology annotations
Evidence codes: EXP inferred from experiment; IDA direct assay; ISO sequence orthology

Genes annotated directly (5):
- SERPINF1 (serpin family F member 1): treatment, IDA PMID:16797605
- ICAM1 (intercellular adhesion molecule 1): EXP from CTD PMID:10485912
- PPARG (peroxisome proliferator activated receptor gamma): EXP from CTD PMID:12468449
- ACE (angiotensin I converting enzyme): ISO PMID:16822509
- HMGB1 (high mobility group box 1): EXP from CTD PMID:28294475

Disease: leukostasis
Abnormal intravascular leukocyte aggregation and clumping often seen in leukemia patients. The brain and lungs are the two most commonly affected organs. This acute syndrome requires aggressive cytoreductive modalities including chemotherapy and/or leukophoresis. It is differentiated from LEUKEMIC INFILTRATION which is a neoplastic process where leukemic cells invade organs.
Identifier: DOID:12986
Synonyms: Leukostases; Leukostasis Syndrome; Leukostasis Syndromes
Parent terms: is a leukocyte disease
